Organism: Danio rerio
Source: ZFIN single-gene phenotypes, by affected structure or process
Aspect: zebrafish anatomy

Genes whose perturbation gives this phenotype (10):
- stk36 (serine/threonine kinase 36 (fused homolog, Drosophila)): (aplastic) AB + MO1-stk36 + MO4-tp53 ZDB-PUB-090324-16
- gli1 (GLI family zinc finger 1): (composition) gli1<te370a/+> ZDB-PUB-061020-47; (composition) gli1<te370a/te370a> ZDB-PUB-061020-47
- mib1 (MIB E3 ubiquitin protein ligase 1): (composition) mib1<ta52b/ta52b> ZDB-PUB-061020-47
- smo (smoothened, frizzled class receptor): (aplastic) smo<hi1640Tg/hi1640Tg> ZDB-PUB-080826-21; (absent) smo<hi1640Tg> ZDB-PUB-010814-7; (absent) smo<hi229Tg> ZDB-PUB-010814-7; 2 more
- nkx2.2a (NK2 homeobox 2a): (composition) WT + MO1-nkx2.2a ZDB-PUB-061020-47
- olig2 (oligodendrocyte lineage transcription factor 2): (Kolmer-Agduhr neuron cellular quality) WT + MO5-olig2 ZDB-PUB-100719-30
- boc (BOC cell adhesion associated, oncogene regulated): (physical object quality) vu17Tg + MO1-boc ZDB-PUB-101201-47
- tal2 (T-cell acute lymphocytic leukemia 2): (Kolmer-Agduhr neuron cellular quality) WT + MO1-tal2 ZDB-PUB-100719-30
- gli2a (GLI family zinc finger 2a): (composition) gli2a<ty17a/+> ZDB-PUB-061020-47; (composition) gli2a<ty17a/ty17a> ZDB-PUB-061020-47
- gata2a (GATA binding protein 2a): (Kolmer-Agduhr neuron undifferentiated) WT + MO1-gata2a ZDB-PUB-100719-30

Phenotype: lateral floor plate
Portion of tissue that is the lateral part of the floor plate.
Identifier: ZFA:0001256
Parent terms: is a anatomical entity; is a portion of tissue; part of floor plate
